Organism: Homo sapiens
Source: Harmonizome dataset HuGE Navigator Gene-Phenotype Associations
Set type: phenotype
Association: gene-phenotype associations by automated GWAS curation
Measurement: genetic association by text-mining

Genes (169):
HLA-B, GSTP1, UCP2, ACAT2, RARB, TXNRD2, TGFB1, DRD3, ANGPT1, CPT1A, ABCC8, ADORA2A, PPARA, PIK3C3, LIPC, INSR, ADORA2B, PFKP, ADRB2, GHRH, CRHR2, GHRL, DPYD, ALDH1A1, AKT2,
APOE, HLA-DRB1, DPYS, KRAS, LEPR, ADRB3, SOD2, CYBA, FABP4, UGT1A9, VDR, CHL1, CYP2C9, UCP3, PPARG, AVEN, GYS1, CCL2, CHRM3, LIPE, KDR, ACE, PIK3C2G, PRKAA2, CYP2A6,
LPL, MTHFR, RFC1, NQO1, LIPF, SLC19A1, ALDH3A1, ABCC1, PKLR, PIK3CA, ABCC2, ADRB1, SREBF1, PIK3CG, PCK1, CPT2, MC3R, MAGI2, TGFA, HRH3, PRKAG2, IGF1, GSTA1, UGT1A7, ACAT1,
GCG, ADRA1A, MDH1, ADORA3, SCARB2, PFKM, CDA, ITPA, LIPA, PIK3C2B, CHKB, PRKAB1, HCP5, ANGPT2, PIK3CD, IFNL3, ADRA2A, TYMS, TPMT, APOA4, PFKL, TBL2, RETN, NR3C1, WDFY4,
ACACB, CCK, PSORS1C1, CPT1B, ABCC4, SACM1L, CYP3A4, MTTP, LIPG, PRKAB2, HLA-C, DCK, PIK3CB, SLC6A4, HIF1A, IFNG, SLC22A16, ABCG5, CCKBR, DDX39B, CYP2D6, PRKAG3, IL4R, SLC22A1, PRKAA1,
OLR1, CCKAR, ADRA2B, CYP2C19, ERCC2, IRS1, ADORA1, POMC, CYP3A5, HMGCR, MC4R, CETP, ADIPOR2, IL13, CYP7A1, CYP2B6, DTWD1, VEGFA, GSK3B, UGT1A1, RARA, ADIPOR1, TNF, APOH, ABCB1,
RARG, PKM, EGFR, NPY, PRKAG1, CRHR1, GSTM1, GSTT1, GYS2, AKT1, CRH, ACACA, CYP1A2, PON1, HLA-A, LCAT, TEK, PIK3R1, INS

Set: Drug Toxicity
